Tuberculosis, Pulmonary
Homo sapiens, Comparative Toxicogenomics Database

Identifier: MESH:D014397

Marker or mechanism genes (6):
- CCL2 (C-C motif chemokine ligand 2): PMID 16352737, 18940815
- MMP3 (matrix metallopeptidase 3): PMID 24890593
- MMP7 (matrix metallopeptidase 7): PMID 24890593
- CD209 (CD209 molecule): PMID 16379498
- ASAP1 (ArfGAP with SH3 domain, ankyrin repeat and PH domain 1): PMID 25774636
- MMP8 (matrix metallopeptidase 8): PMID 24890593
